Organism: Gallus gallus
Source: Gene Ontology annotations
Aspect: biological process
Evidence codes: IBA biological aspect of ancestor; IEA electronic annotation; ISS sequence or structural similarity

Genes annotated directly (4):
- RAB3A (RAB3A, member RAS oncogene family): involved in, IEA
- SDF4 (stromal cell derived factor 4): involved in, IBA
- SYN2 (synapsin II): involved in, IEA
- VAMP7 (vesicle associated membrane protein 7): involved in, ISS PMID:14993220

Further genes annotated to more specific terms (13):
- MYH9 (myosin, heavy chain 9, non-muscle)
- SYT11 (synaptotagmin 11)
- CADPS (calcium dependent secretion activator)
- STXBP1 (syntaxin binding protein 1)
- UNC13A (unc-13 homolog A)
- A0A8V0Y343
- SYT7 (synaptotagmin VII)
- CADPS2 (calcium dependent secretion activator 2)
- DOC2B (double C2 domain beta)
- SNAP25 (synaptosome associated protein 25)
- SYT6 (synaptotagmin 6)
- RIMS1 (regulating synaptic membrane exocytosis 1)
- LOC415414 (unc-13-like)

GO term: calcium-ion regulated exocytosis
The release of intracellular molecules (e.g. hormones, matrix proteins) contained within a membrane-bounded vesicle by fusion of the vesicle with the plasma membrane of a cell, induced by a rise in cytosolic calcium-ion levels.
Identifier: GO:0017156
Synonyms: calcium ion-dependent exocytosis
Parent terms: is a regulated exocytosis
Child terms with annotated genes: calcium ion-regulated exocytosis of neurotransmitter (3); cortical granule exocytosis (1); acrosomal vesicle exocytosis (3); dense core granule exocytosis (7); calcium ion regulated lysosome exocytosis (2)
